# positive regulation of cutin biosynthetic process

Organism: Arabidopsis thaliana
Source: Gene Ontology annotations
Aspect: biological process
Evidence codes: IBA biological aspect of ancestor; IGI genetic interaction; IMP mutant phenotype

Any process that activates or increases the frequency, rate or extent of cutin biosynthetic process.

Genes annotated directly (4):
- ADAP (ARIA-interacting double AP2 domain protein): acts upstream of or within, IGI with WRI4, WRI1 PMID:23243127 | involved in, IBA
- BDG1 (alpha/beta-Hydrolases superfamily protein): involved in, IMP PMID:26990896
- WRI4 (Integrase-type DNA-binding superfamily protein): acts upstream of or within, IGI with ADAP, WRI1 PMID:23243127 | involved in, IBA
- WRI1 (Integrase-type DNA-binding superfamily protein): acts upstream of or within, IGI with ADAP, WRI4 PMID:23243127

Identifier: GO:1901959
Synonyms: activation of cutin anabolism; activation of cutin biosynthesis; activation of cutin formation; activation of cutin synthesis; positive regulation of cutin anabolism; positive regulation of cutin biosynthesis
Parent terms: is a positive regulation of macromolecule biosynthetic process; is a regulation of cutin biosynthetic process
Regulates: positively regulates cutin biosynthetic process
